Organism: Arabidopsis thaliana
Source: AGRIS AtRegNet

Confirmed direct targets, PMID 25533953 (7):
- BGLU46 (beta glucosidase 46)
- CYP98A3 (cytochrome P450, family 98, subfamily A, polypeptide 3)
- IRX9 (Nucleotide-diphospho-sugar transferases superfamily protein)
- LAC17 (laccase 17)
- MYB46 (myb domain protein 46)
- PHV (Homeobox-leucine zipper family protein / lipid-binding START domain-containing protein)
- REV (Homeobox-leucine zipper family protein / lipid-binding START domain-containing protein)

Transcription factor: GRF1 (AT2G22840)
